Mouse 87 Sst
Mus musculus, Enrichr library Allen Brain Atlas 10x scRNA 2021

Set type: marker genes of a cell type
Resource: https://portal.brain-map.org/

Up-regulated or higher (20):
Acsl6 Bcl9 Cited2 Dusp26 Eef1e1 Gsdme Ifitm10 Kcnk3 Klhl13 Lgals1 Man2a2 Myo16 Ndufa12 Nrip1 Ppp1cc Rcn2 Sema3a Senp7 Spcs2 Sptb

Down-regulated or lower (18):
- Asic2 (acid-sensing ion channel 2)
- Camk2a (calcium/calmodulin-dependent protein kinase II alpha)
- Cdk14 (cyclin dependent kinase 14)
- Cdkl5 (cyclin dependent kinase like 5)
- Clstn2 (calsyntenin 2)
- Dpp10 (dipeptidylpeptidase 10)
- Dscam (DS cell adhesion molecule)
- Gap43 (growth associated protein 43)
- Grin2a (glutamate receptor, ionotropic, NMDA2A (epsilon 1))
- Hdac9 (histone deacetylase 9)
- Kcnb2 (potassium voltage gated channel, Shab-related subfamily, member 2)
- Lrrtm3 (leucine rich repeat transmembrane neuronal 3)
- Msra (methionine sulfoxide reductase A)
- Nmnat2 (nicotinamide nucleotide adenylyltransferase 2)
- Pcsk2 (proprotein convertase subtilisin/kexin type 2)
- Phactr1 (phosphatase and actin regulator 1)
- Slit3 (slit guidance ligand 3)
- Tmeff2 (transmembrane protein with EGF-like and two follistatin-like domains 2)
